# lactic acidosis

Organism: Drosophila melanogaster
Source: Alliance of Genome Resources disease annotations
Evidence codes: IEA electronic annotation

A metabolic acidosis characterized by buildup of lactate.

Associated genes (8):
- Ant2 (Adenine nucleotide translocase 2): implicated via orthology, IEA based on PET9 (Sce)
- CG32281 (uncharacterized protein): implicated via orthology, IEA based on TRM5 (Sce)
- CG34150 (uncharacterized protein): implicated via orthology, IEA based on MZM1 (Sce)
- Glyp (Glycogen phosphorylase): implicated via orthology, IEA based on PYGL (Hsa), Pygl (Rno)
- IscU (Iron-sulfur cluster assembly enzyme): implicated via orthology, IEA based on ISCU (Hsa)
- mt:ND6 (mitochondrial NADH-ubiquinone oxidoreductase chain 6): implicated via orthology, IEA based on mt-Nd6 (Mmu)
- muc (midline uncoordinated): implicated via orthology, IEA based on dlat (Dre)
- sesB (stress-sensitive B): implicated via orthology, IEA based on PET9 (Sce)

Further genes annotated to more specific terms (6):
Bcs1, mEFTs, Mpc1, mRpS16, Scsalpha1, Scsalpha2

Identifier: DOID:3650
Parent terms: is a metabolic acidosis
Child terms with annotated genes: mitochondrial DNA depletion syndrome 9 (2); mitochondrial pyruvate carrier deficiency (1); GRACILE syndrome (1); combined oxidative phosphorylation deficiency 2 (1); combined oxidative phosphorylation deficiency 3 (1)
